Organism: Homo sapiens
Source: Harmonizome dataset GeneRIF Biological Term Annotations
Set type: biological term
Association: gene-biological term associations from literature-supported statements describing functions of genes
Measurement: association by literature curation

Genes (33):
CYP2E1, PTGS2, EGFR, CDKN2A, CYGB, CCND1, HIF1A, HRAS, LOX, ADH1B, PLCE1, ALDH2, MMP3, RB1, HELQ, ADH1C, MMP9, NUTM1, GCLC, GSTM1, TNF, NAT1, SULT1A1, ADH4, B2M,
GSTP1, ABCB1, ADH7, PLAAT4, KLRK1, OGG1, CYP1B1, GSTT1

Gene set: aerodigestive
